# general adaptation syndrome

Organism: Canis lupus familiaris
Source: Gene Ontology annotations
Aspect: biological process
Evidence codes: IEA electronic annotation; ISS sequence or structural similarity

General adaptation syndrome is the set of changes in various organ systems of the body, especially the pituitary-endocrine system, in response to a wide range of strong external stimuli, both physiological and psychological. It is described as having three stages: alarm reaction, where the body detects the external stimulus; adaptation, where the body engages defensive countermeasures against the stressor; and exhaustion, where the body begins to run out of defenses.

Genes annotated directly (4):
- CRHR1 (corticotropin releasing hormone receptor 1): involved in, IEA
- UCN (urocortin): involved in, IEA
- UCN3 (urocortin 3): involved in, IEA
- CRH (corticotropin releasing hormone): involved in, ISS

Identifier: GO:0051866
Synonyms: general adaptation syndrome, physiological process; general adaptation syndrome, physiological response; physiological process during general adaptation syndrome; physiological response during general adaptation syndrome
Parent terms: is a multicellular organismal response to stress
